# thyroid-stimulating hormone-secreting cell differentiation (GO:0060129)

Organism: Homo sapiens
Source: miEAA, GO Annotations indirect mature

microRNAs (37):
- hsa-miR-6812-5p
- hsa-miR-519d-3p
- hsa-miR-190a-3p
- hsa-miR-7155-5p
- hsa-miR-3924
- hsa-miR-6819-5p
- hsa-miR-20a-5p
- hsa-miR-4263
- hsa-miR-4463
- hsa-miR-4664-5p
- hsa-miR-505-3p
- hsa-miR-5011-5p
- hsa-miR-106b-5p
- hsa-miR-6747-5p
- hsa-miR-3153
- hsa-miR-3609
- hsa-miR-576-5p
- hsa-miR-106b-3p
- hsa-miR-6733-5p
- hsa-miR-20b-5p
- hsa-miR-93-5p
- hsa-miR-450a-1-3p
- hsa-miR-26b-5p
- hsa-miR-6737-5p
- hsa-miR-6766-5p
- hsa-miR-17-5p
- hsa-miR-4651
- hsa-miR-342-5p
- hsa-miR-4799-5p
- hsa-miR-6739-5p
- hsa-miR-106a-5p
- hsa-miR-526b-3p
- hsa-miR-608
- hsa-miR-548ah-5p
- hsa-miR-1277-5p
- hsa-miR-6756-5p
- hsa-miR-335-5p
